Organism: Homo sapiens
Source: Enrichr library lncHUB lncRNA Co-Expression
Set type: genes whose expression correlates most with the named gene across public RNA-seq samples
Resource: https://amp.pharm.mssm.edu/lnchub/

Genes (100):
A2M, ABCA3, ADGRF5, AGER, ALOX5AP, ANOS1, ANTXR1, AOC3, BMPR2, C1orf198, C1QTNF7, CACNA2D2, CASS4, CAV1, CAVIN2, CD93, CDH11, CDH5, CLIC5, COL6A5, COL6A6, COLEC12, CYP4B1, DLC1, DRAM1,
ELAPOR2, EMP2, EPAS1, FCN3, FMO2, GGTLC1, GJA5, GPIHBP1, GRAMD2A, GRK5, HIGD1B, ICAM1, IL7R, INMT, INMT-MINDY4, ITGBL1, LAMP3, LIMCH1, LMCD1, LMO7, LPCAT1, LRRC36, LTA4H, LTBP2, LUM,
MAMDC2, MARCO, MCEMP1, MRC1, MS4A2, MSR1, NAPSA, NCF2, NCKAP5, NDNF, NEDD9, OLR1, OSCAR, PALM2AKAP2, PEBP4, PECAM1, PODN, PRDM6, PRELP, PRX, RETN, RGCC, RHOBTB2, RNASE1, ROS1,
RTKN2, SCN7A, SFTA2, SFTPA1, SFTPA2, SFTPB, SFTPC, SFTPD, SLC39A8, SLC6A4, SLIT2, SNX30, STX11, SUSD2, SYT15, TBX4, TBX5, TEK, TGFBR2, TMEM125, TREM1, VEGFD, VIPR1, WWC2, WWC3

Set: TBX5-AS1
